Organism: Mus musculus
Source: miEAA, miRBase Seed family mature

microRNAs (1):
mmu-miR-3068-3p

microRNA set: GUGAAUU
